Relations of Homo sapiens HAS1 in curated interaction databases, through Pathway Commons

HAS1 interacts with DDX1 (BioGRID) [PMID 22939629]; EIF6 (IntAct/BioGRID) [PMID 17353931]; EWSR1 (BioGRID) [PMID 22939629]; HAS2 (IntAct) [PMID 25795779]; HAS3 (IntAct) [PMID 25795779]; MCM2 (BioGRID) [PMID 25963833]; PRKN (BioGRID) [PMID 35256949]; RPTOR (BioGRID) [PMID 25940091]; VHL (IntAct/BioGRID) [PMID 17353931].
HAS1 is in a complex with HAS2 (CORUM) [PMID 25795779].